DCTN2
Homo sapiens, miEAA, miRTarBase mature

microRNAs (3):
- hsa-miR-149-5p
- hsa-miR-18a-5p
- hsa-miR-502-3p
